Organism: Homo sapiens
Source: Enrichr library HuBMAP ASCTplusB augmented 2022
Set type: marker genes of a cell type
Resource: https://hubmapconsortium.github.io/ccf-asct-reporter/

Genes (107):
EMP3, TRBV6-2, CD28, TRBV7-2, ITM2A, TRAV12-2, TRAV8-6, TRAV21, SIRPG, CD4, TRBV5-6, TRAV13-1, HLA-A, TRBV3-1, FASLG, RUNX3, TRBV6-5, TRBV2, STAT4, TRAV23DV6, TRAV12-3, TRAV13-2, PRF1, TRBV5-4, TRAV38-2DV8,
CD5, CD96, TRAV20, UBASH3A, GZMK, TRBV18, FYN, CD3E, TRAV41, TRAV16, CD247, CCR7, ID2, GIMAP5, TRAC, TRAV12-1, IL7R, TRBV6-1, TRBV21-1, TRAV8-1, TRAT1, CD27, CD40LG, CD3D, TRAV36DV7,
TRBV27, OASL, FYB1, THEMIS, TRAV8-4, SH2D1A, TRAV9-2, TRAV8-3, TRBV19, IL2RA, GPR171, LAT, TNFSF8, TRAV8-2, TRBV29-1, TRAV10, GIMAP7, TRDV1, TRAV25, TRBV12-3, TRAV29DV5, TRBV9, TRAV19, TRAV22, CD7,
TRAV2, IL10RA, TRBV20-1, TRAV5, TRAV1-2, TRAV27, CTLA4, TRAV6, KLRG1, TRBV6-6, TRAV26-1, TRBV7-3, KLRB1, CD3G, TRAV4, TRBV5-1, TRAV38-1, CD2, CCR6, IL2RB, S100A4, GZMA, RORC, TRBV7-8, MFNG,
TRBV7-9, TRAV17, CD8A, TRBC1, TRAV14DV4, TRBV11-3, ICOS

Set: T-helper 17 cell - Lymph Node
